Organism: Homo sapiens
Source: Gene Ontology annotations
Aspect: biological process
Evidence codes: ISS sequence or structural similarity

Genes annotated directly (1):
- BMPR1A (bone morphogenetic protein receptor type 1A): acts upstream of or within, ISS (occurs in myocardium)

GO term: positive regulation of transforming growth factor beta2 production
Any process that activates or increases the frequency, rate, or extent of production of transforming growth factor-beta2.
Identifier: GO:0032915
Synonyms: positive regulation of TGF-B2 production; positive regulation of TGFB2 production; positive regulation of transforming growth factor-beta2 production; up regulation of transforming growth factor-beta2 production; up-regulation of transforming growth factor-beta2 production; upregulation of transforming growth factor-beta2 production
Parent terms: is a regulation of transforming growth factor beta2 production; is a positive regulation of transforming growth factor beta production
Regulates: positively regulates transforming growth factor beta2 production
